Organism: Bos taurus
Source: Gene Ontology annotations
Aspect: biological process
Evidence codes: IBA biological aspect of ancestor; IEA electronic annotation; IMP mutant phenotype; ISS sequence or structural similarity

Genes annotated directly (7):
- LAMTOR2 (late endosomal/lysosomal adaptor, MAPK and MTOR activator 2): involved in, IEA; ISS
- GH1 (growth hormone 1): involved in, IMP (has input MTOR; happens during lactation) PMID:23462168
- FLCN (folliculin): involved in, ISS; IEA
- SEC13 (SEC13 homolog, nuclear pore and COPII coat complex component): involved in, IBA
- LAMTOR1 (late endosomal/lysosomal adaptor, MAPK and MTOR activator 1): involved in, IEA; ISS
- LAMTOR4 (late endosomal/lysosomal adaptor, MAPK and MTOR activator 4): involved in, IEA; ISS; IBA
- LEP (leptin): involved in, IEA; ISS

Genes annotated directly: involved in, IEA (17):
RRAGB, HDAC3, RRAGD, A0AAA9RZ99, MLST8, WDR24, RPTOR, CCL5, RRAGC, SMCR8, FNIP1, SLC38A9, TBK1, LOC507930, RELN, HTR6, LOC539009

Genes annotated directly: involved in, ISS (4):
F3, LAMTOR3, LAMTOR5, RHEB

Further genes annotated to more specific terms (38):
- AKT1 (AKT serine/threonine kinase 1)
- ATP6AP1 (ATPase H+ transporting accessory protein 1)
- ATP6V0C (ATPase H+ transporting V0 subunit c)
- ATP6V0D1 (ATPase H+ transporting V0 subunit d1)
- ATP6V1A (ATPase H+ transporting V1 subunit A)
- ATP6V1D (ATPase H+ transporting V1 subunit D)
- CASTOR1 (cytosolic arginine sensor for mTORC1 subunit 1)
- CLEC16A (C-type lectin domain containing 16A)
- CUL3 (cullin 3)
- EP300 (E1A binding protein p300)
- FNIP2 (folliculin interacting protein 2)
- G3N118
- GPR137 (G protein-coupled receptor 137)
- GPR137B (G protein-coupled receptor 137B)
- KLHL22 (kelch like family member 22)
- LARS1 (leucyl-tRNA synthetase 1)
- LOC132345539 (ragulator complex protein LAMTOR5-like)
- MAT2A (methionine adenosyltransferase 2A)
- MIOS (meiosis regulator for oocyte development)
- NCKAP1L (NCK associated protein 1 like)
- OGT (O-linked N-acetylglucosamine (GlcNAc) transferase)
- OTUD5 (OTU deubiquitinase 5)
- PIH1D1 (PIH1 domain containing 1)
- PIM1 (Pim-1 proto-oncogene, serine/threonine kinase)
- PIP4P1 (phosphatidylinositol-4,5-bisphosphate 4-phosphatase 1)
- RHEBL1 (RHEB like 1)
- RNF167 (ring finger protein 167)
- RPS6KB1 (ribosomal protein S6 kinase B1)
- RRAGA (Ras related GTP binding A)
- SAMTOR (S-adenosylmethionine sensor upstream of mTORC1)
- SEH1L (SEH1 like nucleoporin)
- SRC (SRC proto-oncogene, non-receptor tyrosine kinase)
- SRMS (src-related kinase lacking C-terminal regulatory tyrosine and N-terminal myristylation sites)
- STAMBPL1 (STAM binding protein like 1)
- SYK (spleen associated tyrosine kinase)
- USP32 (ubiquitin specific peptidase 32)
- USP4 (ubiquitin specific peptidase 4)
- WDR59 (WD repeat domain 59)

GO term: positive regulation of TOR signaling
Any process that activates or increases the frequency, rate or extent of TOR signaling.
Identifier: GO:0032008
Synonyms: positive regulation of target of rapamycin signaling pathway; positive regulation of target of rapamycin signalling pathway; positive regulation of TOR signaling pathway; positive regulation of TOR signalling pathway; up regulation of TOR signaling pathway; up-regulation of TOR signaling pathway
Parent terms: is a regulation of TOR signaling; is a positive regulation of intracellular signal transduction
Regulates: positively regulates TOR signaling
Child terms with annotated genes: positive regulation of TORC1 signaling (54); positive regulation of TORC2 signaling (5)
